# ICD10 mononeuropathies of upper limb G56

Organism: Homo sapiens
Source: Enrichr library UK Biobank GWAS v1
Set type: genes mapped to variants associated with a trait
Resource: https://www.ukbiobank.ac.uk/tag/gwas/

Genes (10):
- MS4A4E (membrane spanning 4-domains A4E)
- R3HCC1L (R3H domain and coiled-coil containing 1 like)
- PNPT1 (polyribonucleotide nucleotidyltransferase 1)
- TSBP1 (testis expressed basic protein 1)
- AOC1 (amine oxidase copper containing 1)
- CCHCR1 (coiled-coil alpha-helical rod protein 1)
- LNPK (lunapark, ER junction formation factor)
- SMAD6 (SMAD family member 6)
- ADAMTS17 (ADAM metallopeptidase with thrombospondin type 1 motif 17)
- AQP6 (aquaporin 6)
